heart trabecula formation
Homo sapiens, Harmonizome dataset GO Biological Process Annotations 2025

The process of creating a trabecula in the heart. A trabecula is a tissue element in the form of a small beam, strut or rod. (Gene Ontology, GO_0060347)

Link: http://amigo.geneontology.org/amigo/term/GO:0060347
Set type: biological process
Association: gene-biological process associations from curated gene annotations
Measurement: association by literature curation

Genes (7):
- ADGRG6 (adhesion G protein-coupled receptor G6)
- BMP10 (bone morphogenetic protein 10)
- FKBP1A (FKBP prolyl isomerase 1A)
- HEY1 (hes related family bHLH transcription factor with YRPW motif 1)
- RBP4 (retinol binding protein 4)
- TEK (TEK receptor tyrosine kinase)
- TGFBR3 (transforming growth factor beta receptor 3)
